# cytoplasmic mRNA processing body assembly (GO:0033962)

Organism: Caenorhabditis elegans
Source: WormEnrichr library Coexpression Predicted GO Biological Process 2018
Set type: genes predicted for the term from their co-expression with genes already linked to it

Genes (91):
act-2 air-1 ari-1.4 bath-41 bath-42 C04B4.2 cdc-25.1 cdk-1 ced-2 cpb-3 cpna-3 cyb-1 cyb-2.1 cyb-2.2 cyy-1 daf-18 dscc-1 dvc-1 ergo-1 exo-3 F44B9.8 F52B5.2 fem-3 fsn-1 gld-3
gna-2 gpd-1 hop-1 hsr-9 ifet-1 inx-22 lag-1 lin-54 marc-3 mcm-7 mdt-8 meg-1 meg-2 meg-3 meg-4 mei-1 mel-26 mes-1 mex-1 mex-5 mex-6 mig-5 mrg-1 mys-1 nasp-2
npp-18 npp-19 npp-22 oma-2 orc-1 pal-1 pash-1 pbs-7 pcn-1 pen-2 pgap-1 pigv-1 plk-1 pos-1 puf-5 puf-6 rad-51 rae-1 ran-1 rcor-1 rfc-3 samp-1 sel-10 snpc-1.2 spn-4
ssup-72 sun-1 sur-6 sut-6 tbg-1 tbp-1 tdpt-1 tsp-12 ubc-9 usip-1 usp-46 vps-39 wee-1.3 zif-1 zipt-11 zipt-2.4
